coloboma of optic nerve
Danio rerio, Alliance of Genome Resources disease annotations

Identifier: DOID:11975
Synonyms: COLOBOMA OF OPTIC DISC; Congenital coloboma of the optic nerve; Morning glory syndrome; Optic nerve coloboma
Parent terms: is a coloboma; is a visual pathway disease
Evidence codes: IEA electronic annotation

Associated genes (2):
- pax6a (paired box 6a): implicated via orthology, IEA based on PAX6 (Hsa)
- pax6b (paired box 6b): implicated via orthology, IEA based on PAX6 (Hsa)
